Gene list: PMC8519939-41525 2021 248 MOESM5 ESM.xlsx-LEF1 UP V1 UP-Ensemble Gene ID
Species: Homo sapiens
Database: Enrichr library Rummagene signatures
Study: PMC8519939
Set type: gene sets mined from supplementary tables of open-access papers
Resource: https://rummagene.com/

Labelled up (201):
ADAM19, ADAMTS8, ADGRE2, ADGRE5, ADGRG2, AKAP12, ALLC, ANO1, APOBEC3B, APOBEC3D, APOBEC3F, APOBEC3G, APOBEC3H, ARC, ARG2, ARHGAP4, ARID3B, AUTS2, AXL, BMP7, CARD9, CAVIN3, CBS, CCND2, CCR7,
CD302, CDA, CDKN2A, CEACAM21, CHGB, CHST10, CHST11, CHST2, COL6A1, COL9A3, CRABP2, CRIP1, CST7, CTH, CXCR1, CXCR4, CYBRD1, DBN1, DCLK1, DENND1C, DHRS2, DKK1, DKK4, DLL3, DNAJC6,
EDAR, EGR2, EGR3, ELK3, ELOVL5, EMP1, EMP3, EN2, EPB41L4A, FADS1, FBXO17, FGF13, FGF3, FGF9, FHL1, FJX1, FLNC, FN1, FNBP1, FNDC4, FOSL1, FOXF2, FOXG1, G0S2, GATA3,
GJB1, GNAL, GNG11, GNG4, GZMB, GZMH, HAS2, HBA1, HBA2, HEY2, HOXB2, HSPA1A, IGFBP6, IGFBP7, IL11, INHBE, ISYNA1, KCNG1, KCNJ12, KCNJ18, KCNN4, KCTD12, KRT13, KRT23, KRT5,
KRT76, KRT81, L1CAM, LCK, LGALS1, LMO2, LOXL1, LPL, LTBP2, MAOA, MAOB, MAP1B, MFAP2, MIA, MICU1, MSN, MYL9, NELL2, NES, NMNAT2, NR3C1, NRIP1, NRIP3, NTSR1, OBSL1,
PALS2, PARVB, PAX6, PCSK1N, PCSK5, PDGFA, PDLIM4, PDZD2, PELI2, PHLDA3, PLEKHF1, PLEKHO1, PLTP, PMEPA1, PRF1, PRKAA2, PRPH, PRPS1, PTGDS, PTPRN2, RAI2, RAMP2, RBP1, RGCC, ROR2,
RPP25, RRAGD, RUNX3, RYR1, S100A2, S100A3, S100A4, SCN5A, SERPINE1, SH2D2A, SLC17A9, SLC26A4, SLC2A14, SLC2A3, SLC35G2, SLC43A3, SLC5A3, SLC6A8, SLIT1, SPRR2A, SPRR2B, SPRR2D, SPRR2E, SPRR2F, SPRR2G,
STC2, STRA6, SYNE3, TCEA2, TCHH, TGM2, TH, TM4SF5, TMEM158, TMEM47, TMOD1, TNFRSF1B, TREML2, TRPV2, TRPV6, TUBB2B, TULP2, VIM, WASF3, WNT5A, WT1, WWC2, ZAP70, ZFPM2, ZNF22,
ZNF236
